Wrinkly skin syndrome ORPHA:2834
Homo sapiens, Enrichr library Orphanet Augmented 2021

Set type: genes associated with a disease
Resource: http://www.orphadata.org/

Genes (101):
ABHD18, ABRAXAS1, AFG2A, AGO3, AQR, ATAD2B, ATAD5, ATP6V0A2, CDKAL1, CENPC, CEP135, CEP152, CEP350, CNOT2, CNTRL, CPSF2, CRLF3, DCLRE1C, DDHD1, DIS3, EDRF1, ESCO1, GMEB1, HAUS3, HELB,
ICE2, INPP5B, INTS6, KDM5A, KIAA0586, MAPKAPK5, MCM9, MCPH1, MED17, MIS18BP1, MMS22L, MPHOSPH9, MRE11, MTO1, MTPAP, N4BP2, NAA16, NCBP3, NOL9, NPAT, OTULIN, PAPOLG, PCF11, PDE12, PHIP,
PPHLN1, PPIP5K2, PUS7L, QTRT2, RAPGEF6, RBM15, RBM28, RNASEH2B, S100PBP, SBNO1, SCAF11, SHPRH, SLC60A2, SMCHD1, SMG1P1, SMG1P3, STK4, TAF8, THADA, TPP2, TRPM7, TYW5, USP37, WAPL, ZBTB24,
ZCCHC8, ZGRF1, ZKSCAN3, ZNF100, ZNF101, ZNF107, ZNF124, ZNF207, ZNF225, ZNF26, ZNF273, ZNF430, ZNF431, ZNF451, ZNF490, ZNF527, ZNF551, ZNF557, ZNF587B, ZNF66, ZNF675, ZNF708, ZNF714, ZNF765, ZNF850,
ZNF891
